ZNF99 (zinc finger protein 99)
Homo sapiens, ChEA3, ARCHS4 co-expression library

Content: the 300 genes whose expression follows the factor's most closely across public RNA-seq samples

Co-expressed genes (300):
FAM221A, TCF23, CA5A, ZBTB8B, ZNF713, NPFFR1, TMEM266, TRIM73, ZNF793, KIR3DX1, HCAR1, TSLIG3C, OR7D2, CCDC122, PKD1L2, MCF2L2, ZNF774, AP4S1, MORN3, ZNF556, ZNF716, ZBTB8A, PPP5D1P, ZNF674, NUGGC,
PCDHGA6, TLCD2, U2AF2, MOGAT3, OLA1P3, ZNF665, PCDHB1, MRPS17P1, ADGRD2, ASPA, MPV17L, CATSPERG, F2RL3, KCTD19, ATP1A4, IZUMO2, ATXN7L3, TMEM105, FOXL2NB, RILPL1, KIF6, ACBD7, CNR2, LRRC74B, BCAS4,
ZNF891, GTF2IRD2, PDZD7, PCDHA4, HTN1, GALR1, LRRC57, GANAB, RBM22P2, NOP9, TMEM213, USHBP1, DMC1, ZNF382, STPG1, C5AR2, POLN, PGBD4, UPF1, CFAP69, SPATA6L, BLTP2, ZNF850, APH1A, ZNF8,
CCNB3P1, HINFP, SLC26A8, ZNF70, ZNF554, WTIP, RPS6KA5, RHBG, ZNF506, PDCD6IPP2, GTF2IP7, P2RX5-TAX1BP3, KCNG4, PSPN, HDGF, HYKK, PDE4C, PLEKHD1, FAM227A, ZNF383, ISY1-RAB43, PRR19, NFE2L1, SLC52A1, CEACAM22P,
CFAP92, ACTG1P9, PDE11A, IDO2, LHFPL5, NMTRS-TGA3-1, IGHD1-1, IGHD1-14, IGHD1-20, IGHD1-26, IGHD1-7, IGHD1OR15-1A, IGHD1OR15-1B, IGHD2-21, IGHD4-11, IGHD4-17, IGHD4-23, IGHD4-4, IGHD4OR15-4A, IGHD4OR15-4B, IGHD5-12, IGHD5-18, IGHD5-24, IGHD5-5, IGHD5OR15-5A,
IGHD5OR15-5B, IGHD6-13, IGHD6-19, IGHD6-25, IGHD6-6, IGHD7-27, IGHVIII-22-2, TRBD1, TRDD1, TRDD2, TRDD3, EIF4G1, ELOCP4, TRIM60P10Y, CYP27C1, LRRC36, DMAC2L, IGHD3OR15-3A, IGHD3OR15-3B, TSPY21P, TRIM72, PAAF1, TPTE2P2, AMD1P4, PCBD2,
ELOCP13, KRTAP5-14P, HERC2P8, HERC2P5, SZRD1, DAND5, CABP4, YWHAEP2, MTND3P3, MOGS, CCDC38, ABCA9, ZNF785, GEMIN6, GLB1L3, MTND4P30, PCDHGA8, TSPY16P, NACC1, NMNAT1, MTFMT, PLA2G4C, PRRC2A, CA5B, IGHD2OR15-2A,
IGHD2OR15-2B, PRPF19, SPIRE2, NCMAP, RAB35, SLC25A16, MAS1, SLC35E3, OPA3, ZNF26, XKR9, FAM228B, FER1L5, OPRD1, ELOCP9, BAG6, ZNF829, TAOK2, ZNF969P, SLC9A4, TOGARAM2, INPPL1, CCDC30, CDY8P, ALG14,
OLA1P2, ACOXL, ZNF835, ZNF557, HNRNPL, ZNF843, INO80C, ZNF431, POU5F2, RNFT2, FAM47E, ZNF726, HNRNPA1P54, AKT1, TRAF7, TERB1, PCDHA9, PBX2, KCNV1, LRRD1, ZNF568, WFDC1, TMEM212, KDM5C, PTGR2,
ZNF385C, SMG5, USP5, FAM168B, LINC02210, TMEM68, STRC, FBXO48, XPNPEP3, MTND3P20, ABHD1, EFCAB12, PPP1R9B, CFAP221, OTUD6A, ZNF320, ZNF626, RAD23B, ELOCP33, TMC2, MINK1, SH2D3A, LRRC59, SH3BP5L, ACOT11,
PXMP4, EEF2, ZBTB3, SLC14A2, NXNL2, SND1, SLC36A2, TFAP4, TCEANC2, ZDHHC15, GNB1, SEPTIN14, TPH2, TMEM192, TSPAN10, NELFB, TMEM236, HDLBP, FLII, SHISA9, ARF3, ZNF396, UBTF, TMEM116, ZDHHC5,
MS4A10, NUCB1, RAB1B, CATIP, SLC25A45, MEIOC, ZNF273, CYP4F8, ZKSCAN3, GLIPR1L2, GABPB2, SEC61A1, CNKSR3, NANOG, ETFBKMT, ASB18, DDX50P1, ELOCP10, ELOCP34, SCLY, PTGES3L, RPS6P20, SDF4, DAPK2, CRPPA
